GO term: clathrin-coated vesicle
Species: Sus scrofa
Database: Gene Ontology annotations
Description: A vesicle with a coat formed of clathrin connected to the membrane via one of the clathrin adaptor complexes.
Identifier: GO:0030136
Parent terms: is a coated vesicle
Child terms with annotated genes: trans-Golgi network transport vesicle (30); clathrin-coated vesicle membrane (51); Weibel-Palade body (4); clathrin-coated endocytic vesicle (18); clathrin-sculpted vesicle (1)
Aspect: cellular component
Evidence codes: IBA biological aspect of ancestor; IDA direct assay; IEA electronic annotation; ISS sequence or structural similarity

Genes annotated directly (5):
- SNX9 (sorting nexin 9): colocalizes with, IEA
- SNX18 (sorting nexin 18): colocalizes with, IEA
- FCHO1 (FCH and mu domain containing endocytic adaptor 1): is active in, IBA
- AAK1 (AP2 associated kinase 1): located in, IDA PMID:11877457
- HAX1 (HCLS1 associated protein X-1): is active in, IBA

Genes annotated directly: is active in, IBA | located in, IEA (9):
A0A287AA37 CLVS1 CLVS2 DENND1A FCHO2 GPR107 HIP1 HIP1R SNAP91

Genes annotated directly: located in, IEA (41):
A0A287AE00, ADAM10, AP1G1, ASTN2, BTBD8, CPNE6, DAB2, DENND1B, DENND1C, DNAJC6, DNM2, DNM3, DVL1, DVL2, EPN3, EPS15, GAK, GGA2, HEATR5B, I3LV60, LMBRD1, MALL, MYO6, NUMB, OCRL,
PHETA1, PHETA2, PICALM, PIK3C2A, RAB35, RNF216, SCYL2, SH3BP4, SLC2A4, STON2, SYNRG, TNK2, VPS11, VPS33B, VPS41, WIPI1

Shown not to apply (1):
- MLC1 (modulator of VRAC current 1): located in, ISS

Further genes annotated to more specific terms (64):
- AP1S2 (adaptor related protein complex 1 subunit sigma 2)
- ATP6V0A1 (ATPase H+ transporting V0 subunit a1)
- A0A287BA99
- CLTB (clathrin light chain B)
- ECE1 (endothelin converting enzyme 1)
- AP1S3 (adaptor related protein complex 1 subunit sigma 3)
- CLTA (clathrin light chain A)
- CTLA4 (cytotoxic T-lymphocyte associated protein 4)
- RAB12 (RAB12, member RAS oncogene family)
- AP3B1 (adaptor related protein complex 3 subunit beta 1)
- AP2A2 (adaptor related protein complex 2 subunit alpha 2)
- NECAP2 (NECAP endocytosis associated 2)
- ATP6V1G2 (ATPase H+ transporting V1 subunit G2)
- AP1S1 (adaptor related protein complex 1 subunit sigma 1)
- INPP5F (inositol polyphosphate-5-phosphatase F)
- ATP6AP2 (ATPase H+ transporting accessory protein 2)
- RAB8A (RAB8A, member RAS oncogene family)
- A0A5G2QCF0
- SLC18A3 (solute carrier family 18 member A3)
- ADCY8 (adenylate cyclase 8)
- ATP6V1B2 (ATPase H+ transporting V1 subunit B2)
- UNC13D (unc-13 homolog D)
- MYO1E (myosin IE)
- GOPC (golgi associated PDZ and coiled-coil motif containing)
- ATP6V1A (ATPase H+ transporting V1 subunit A)
- APOLD1 (apolipoprotein L domain containing 1)
- REEP6 (receptor accessory protein 6)
- TYRP1 (tyrosinase related protein 1)
- AP4B1 (adaptor related protein complex 4 subunit beta 1)
- CLINT1 (clathrin interactor 1)
- AP2A1 (adaptor related protein complex 2 subunit alpha 1)
- PI4K2A (phosphatidylinositol 4-kinase type 2 alpha)
- AP1B1 (adaptor related protein complex 1 subunit beta 1)
- CLBA1 (clathrin binding box of aftiphilin containing 1)
- IGF2R (insulin like growth factor 2 receptor)
- NECAP1 (NECAP endocytosis associated 1)
- DBNL (drebrin like)
- AFTPH (aftiphilin)
- AP1M2 (adaptor related protein complex 1 subunit mu 2)
- RAB27B (RAB27B, member RAS oncogene family)
- ATP6V0B (ATPase H+ transporting V0 subunit b)
- ATP6V0C (ATPase H+ transporting V0 subunit c)
- AP1G2 (adaptor related protein complex 1 subunit gamma 2)
- ENTHD1 (ENTH domain containing 1)
- CLRN1 (clarin 1)
- AP2S1 (adaptor related protein complex 2 subunit sigma 1)
- AP2M1 (adaptor related protein complex 2 subunit mu 1)
- CLTC (clathrin heavy chain)
- RAB13 (RAB13, member RAS oncogene family)
- ATP6V1C1 (ATPase H+ transporting V1 subunit C1)
- TBC1D5 (TBC1 domain family member 5)
- RAB26 (RAB26, member RAS oncogene family)
- ATP6V1D (ATPase H+ transporting V1 subunit D)
- AP2B1 (adaptor related protein complex 2 subunit beta 1)
- CEMIP (cell migration inducing hyaluronidase 1)
- ATP6V1H (ATPase H+ transporting V1 subunit H)
- PPP1R21 (protein phosphatase 1 regulatory subunit 21)
- VWF (von Willebrand factor)
- EPN1 (epsin 1)
- AP3B2 (adaptor related protein complex 3 subunit beta 2)
- RAB8B (RAB8B, member RAS oncogene family)
- RASSF9 (Ras association domain family member 9)
- FURIN (furin, paired basic amino acid cleaving enzyme)
- AP1M1 (adaptor related protein complex 1 subunit mu 1)
